# GDP-Man:Man(3)GlcNAc(2)-PP-Dol alpha-1,2-mannosyltransferase activity

Organism: Bos taurus
Source: Gene Ontology annotations
Aspect: molecular function
Evidence codes: IEA electronic annotation

Catalysis of the reaction: an alpha-D-Man-(1->3)-[alpha-D-Man-(1->6)]-beta-D-Man-(1->4)-beta-D-GlcNAc-(1->4)-alpha-D-GlcNAc-diphospho-di-trans,poly-cis-dolichol + 2 GDP-alpha-D-mannose = an alpha-D-Man-(1->2)-alpha-D-Man-(1->2)-alpha-D-Man-(1->3)-[alpha-D-Man-(1->6)]-beta-D-Man-(1->4)-beta-D-GlcNAc-(1->4)-alpha-D-GlcNAc-diphospho-di-trans,poly-cis-dolichol + 2 GDP + 2 H+.

Genes annotated directly (1):
- ALG11 (ALG11 alpha-1,2-mannosyltransferase): enables, IEA

Identifier: GO:0004377
Parent terms: is a alpha-1,2-mannosyltransferase activity; is a GlcNAc(2)-PP-Dol mannosyltransferase activity
